# Antigen Activates B Cell Receptor Leading To Second Messenger Generation R-HSA-983695

Organism: Homo sapiens
Source: Enrichr library Reactome 2022
Set type: genes taking part in a curated pathway
Resource: https://reactome.org/download-data

Genes (31):
AHCYL1, BLK, BLNK, BTK, CALM1, CD19, CD22, CD79A, CD79B, CLSTN1, DAPP1, FYN, GRB2, IGLL5, ITPR1, ITPR2, ITPR3, LYN, NCK1, ORAI1, ORAI2, PIK3AP1, PIK3R1, PLCG2, PTPN6,
SH3KBP1, SOS1, STIM1, SYK, TRPC1, VAV1
